GO term: ion channel regulator activity
Species: Arabidopsis thaliana
Database: Gene Ontology annotations
Description: Modulates the activity of a channel via direct interaction with it. A channel catalyzes energy-independent facilitated diffusion, mediated by passage of a solute through a transmembrane aqueous pore or channel.
Identifier: GO:0099106
Parent terms: is a channel regulator activity
Child terms with annotated genes: calcium channel regulator activity (1); ion channel inhibitor activity (7); sodium channel regulator activity (6)
Aspect: molecular function
Evidence codes: IBA biological aspect of ancestor; IDA direct assay

Genes annotated directly (2):
- OST1 (Protein kinase superfamily protein): enables, IDA PMID:19955427
- AT3G09470 (Major facilitator superfamily protein): enables, IBA

Further genes annotated to more specific terms (7):
AT1G47540, AT2G43530, AT2G43535, AT2G43550, MIZ1, TI1, TI2
